Organism: Mus musculus
Source: Alliance of Genome Resources disease annotations
Evidence codes: IEA electronic annotation

Associated genes (1):
- Nog (noggin): implicated via orthology, IEA based on NOG (Hsa)

Disease: proximal symphalangism 1
A proximal symphalangism that is characterized by ankylosis of the proximal interphalangeal joints, carpal and tarsal bone fusion, and, in some cases, conductive deafness and that has material basis in heterozygous mutation in the NOG gene on chromosome 17q22.
Identifier: DOID:0080787
Synonyms: proximal symphalangism, 1A; SYM1; SYM1A
Parent terms: is a proximal symphalangism
